intracellular monoatomic cation homeostasis
Candida tropicalis MYA-3404, Gene Ontology annotations

A homeostatic process involved in the maintenance of a steady state level of monoatomic cations within a cell. Monatomic cations (also called simple cations) are cations consisting of exactly one atom.

Identifier: GO:0030003
Synonyms: cellular monoatomic cation homeostasis
Parent terms: is a intracellular monoatomic ion homeostasis; is a monoatomic cation homeostasis
Child terms with annotated genes: intracellular calcium ion homeostasis (6); intracellular copper ion homeostasis (5); intracellular iron ion homeostasis (24); intracellular zinc ion homeostasis (1); intracellular potassium ion homeostasis (3); regulation of intracellular pH (10)
Aspect: biological process
Evidence codes: IEA electronic annotation

Genes annotated directly: acts upstream of or within, IEA (6):
- CRZ1 (DNA-binding transcription factor)
- ADE5,7 (bifunctional aminoimidazole ribotide synthase/glycinamide ribotide synthase)
- PHO4 (phosphate-sensing transcription factor)
- VMA7 (H(+)-transporting V1 sector ATPase subunit F)
- CMP1 (calcineurin catalytic subunit A)
- CNB1 (calcineurin regulatory subunit B)

Further genes annotated to more specific terms (47):
CTRG_02354, GPA2, HTA3, PMR1, MAC1, FRP2, CTRG_05438, GDT1, SEF1, VPH2, FTR1, VMA2, CNH1, FRP1, PMC1, HAP5, SSR1, SIT1, CSR1, CTRG_04948, HMX1, RIM101, CTRG_01953, VPS34, RBT5,
MRS4, VPH1, SCO1, CTRG_03190, TFP1, PEP12, TOK1, SUB2, AFT2, YVC1, FET33, CUP5, CTRG_00099, ZCF20, DFG16, TRK1, HOG1, FAB1, CRP1, SFU1, CTRG_01910, GRX3
